Peripheral Vascular Diseases
Homo sapiens, miEAA, miRWalk Diseases mature

microRNAs (1):
- hsa-miR-424-5p
